Gene set: acetylglucosaminyltransferase activity
Species: Homo sapiens
Database: Harmonizome dataset GO Molecular Function Annotations 2023
Description: Catalysis of the transfer of an N-acetylglucosaminyl residue from UDP-N-acetyl-glucosamine to a sugar. (Gene Ontology, GO_0008375)
Link: http://amigo.geneontology.org/amigo/term/GO:0008375
Set type: molecular function
Association: gene-molecular function associations from curated gene annotations
Measurement: association by literature curation

Genes (41):
- LFNG (LFNG O-fucosylpeptide 3-beta-N-acetylglucosaminyltransferase)
- MGAT4A (alpha-1,3-mannosyl-glycoprotein 4-beta-N-acetylglucosaminyltransferase A)
- HEXA (hexosaminidase subunit alpha)
- PIGY (phosphatidylinositol glycan anchor biosynthesis class Y)
- PIGP (phosphatidylinositol glycan anchor biosynthesis class P)
- GCNT3 (glucosaminyl (N-acetyl) transferase 3, mucin type)
- B3GNT2 (UDP-GlcNAc:betaGal beta-1,3-N-acetylglucosaminyltransferase 2)
- MGAT3 (beta-1,4-mannosyl-glycoprotein 4-beta-N-acetylglucosaminyltransferase)
- MFNG (MFNG O-fucosylpeptide 3-beta-N-acetylglucosaminyltransferase)
- A4GNT (alpha-1,4-N-acetylglucosaminyltransferase)
- LARGE1 (LARGE xylosyl- and glucuronyltransferase 1)
- B3GNT5 (UDP-GlcNAc:betaGal beta-1,3-N-acetylglucosaminyltransferase 5)
- B3GNT7 (UDP-GlcNAc:betaGal beta-1,3-N-acetylglucosaminyltransferase 7)
- HEXB (hexosaminidase subunit beta)
- B3GNT3 (UDP-GlcNAc:betaGal beta-1,3-N-acetylglucosaminyltransferase 3)
- GCNT2 (glucosaminyl (N-acetyl) transferase 2 (I blood group))
- PIGA (phosphatidylinositol glycan anchor biosynthesis class A)
- MGAT5B (alpha-1,6-mannosylglycoprotein 6-beta-N-acetylglucosaminyltransferase B)
- MGAT4C (MGAT4 family member C)
- GCNT7 (glucosaminyl (N-acetyl) transferase family member 7)
- EXTL2 (exostosin like glycosyltransferase 2)
- A4GALT (alpha 1,4-galactosyltransferase (P1PK blood group))
- MGAT5 (alpha-1,6-mannosylglycoprotein 6-beta-N-acetylglucosaminyltransferase)
- MGAT1 (alpha-1,3-mannosyl-glycoprotein 2-beta-N-acetylglucosaminyltransferase)
- POMGNT2 (protein O-linked mannose N-acetylglucosaminyltransferase 2 (beta 1,4-))
- B3GLCT (beta 3-glucosyltransferase)
- EXTL1 (exostosin like glycosyltransferase 1)
- RFNG (RFNG O-fucosylpeptide 3-beta-N-acetylglucosaminyltransferase)
- EXT2 (exostosin glycosyltransferase 2)
- MGAT2 (alpha-1,6-mannosyl-glycoprotein 2-beta-N-acetylglucosaminyltransferase)
- B3GNT4 (UDP-GlcNAc:betaGal beta-1,3-N-acetylglucosaminyltransferase 4)
- POMGNT1 (protein O-linked mannose N-acetylglucosaminyltransferase 1 (beta 1,2-))
- GCNT1 (glucosaminyl (N-acetyl) transferase 1)
- B3GNT1
- EXT1 (exostosin glycosyltransferase 1)
- ALG14 (ALG14 UDP-N-acetylglucosaminyltransferase subunit)
- GCNT4 (glucosaminyl (N-acetyl) transferase 4)
- OGT (O-linked N-acetylglucosamine (GlcNAc) transferase)
- MGAT4D (MGAT4 family member D)
- MGAT4B (alpha-1,3-mannosyl-glycoprotein 4-beta-N-acetylglucosaminyltransferase B)
- EXTL3 (exostosin like glycosyltransferase 3)
